Organism: Mus musculus
Source: miEAA, Cellular miRNAome Highly expressed mature

microRNAs (5):
mmu-let-7b-5p, mmu-let-7c-5p, mmu-let-7f-5p, mmu-miR-21a-5p, mmu-miR-26b-5p

microRNA set: Highly expressed in Hematopoietic stem cell
